Organism: Rattus norvegicus
Source: Gene Ontology annotations
Aspect: molecular function
Evidence codes: IBA biological aspect of ancestor; IPI physical interaction; ISO sequence orthology

Genes annotated directly (3):
- Arrb1 (arrestin, beta 1): enables, ISO
- Arrb2 (arrestin, beta 2): enables, IBA; ISO
- Drd1: enables, IPI with Agtr1a PMID:22193384

Further genes annotated to more specific terms (7):
Agt Tyk2 Jak2 Arap1 Zbtb16 Bdkrb2 Ednrb

GO term: angiotensin receptor binding
Binding to an angiotensin receptor.
Identifier: GO:0031701
Parent terms: is a G protein-coupled receptor binding
Child terms with annotated genes: type 1 angiotensin receptor binding (7); type 2 angiotensin receptor binding (2)
